Organism: Homo sapiens
Source: SynGO

Annotated genes (7):
- ABL1 (ABL proto-oncogene 1, non-receptor tyrosine kinase): PMID 20220006 (cultneuron, confocal, ip, knockout, overexpression, antagonist)
- ARHGEF9 (Cdc42 guanine nucleotide exchange factor 9): PMID 17690689 (intacttissue, generic, generic, knockout)
- GAP43 (growth associated protein 43): PMID 25755278 (cultneuron, confocal, patchclamp, ip, overexpression, antibody)
- NPTXR (neuronal pentraxin receptor): PMID 27986928 (cultneuron, confocal, patchclamp, ip, overexpression, antibody)
- NRXN1 (neurexin 1): PMID 15620359 (cultneuron, nonneuron, confocal, overexpression)
- SPTBN2 (spectrin beta, non-erythrocytic 2): PMID 28576936 (intacttissue, cultneuron, em, confocal, patchclamp, rnai, antibody)
- WNT5A (Wnt family member 5A): PMID 19332546 (cultneuron, confocal, wb, overexpression)

Synaptic term: regulation of postsynaptic specialization assembly
GO term: GO:0099150
